Structure: anterior thalamic group
Species: Mus musculus
Database: Alliance of Genome Resources curated wild-type expression
Identifier: EMAPA:35132
Parent terms: part of dorsal thalamus
Child terms with annotated genes: anterior dorsal thalamic nucleus (24); anterior ventral thalamic nucleus (22)
Aspect: anatomical structure

Genes expressed here (14):
- Adcy1 (adenylate cyclase 1): (TS28, RNA in situ) PMID:15844169
- Adcy2 (adenylate cyclase 2): (TS28, RNA in situ) PMID:16615126
- Auts2 (autism susceptibility candidate 2): (TS28, RNA in situ) PMID:19948250
- Bcat1 (branched chain aminotransferase 1, cytosolic): (TS28, RNA in situ) PMID:17150414; (TS27, RNA in situ) PMID:17150414
- Cited1 (Cbp/p300-interacting transactivator with Glu/Asp-rich carboxy-terminal domain 1): (TS28, RNA in situ) PMID:17047318
- Cntn6 (contactin 6): (TS27, RNA in situ) PMID:10717476; (TS28, RNA in situ) PMID:10717476
- Dmrtb1 (DMRT-like family B with proline-rich C-terminal, 1): (TS26, RNA in situ) PMID:41630050
- Epha5 (Eph receptor A5): (TS27, knock-in reporter) PMID:19326470
- Fam3c (FAM3 metabolism regulating signaling molecule C): (TS28, immunohistochemistry) PMID:27256505
- Fgf11 (fibroblast growth factor 11): (TS28, RNA in situ) PMID:10644718
- Mef2a (myocyte enhancer factor 2A): (TS28, immunohistochemistry) PMID:9013788
- Nrp2 (neuropilin 2): (TS28, RNA in situ) PMID:20006658
- Prmt8 (protein arginine N-methyltransferase 8): (TS28, RNA in situ) PMID:17512914
- Usp8 (ubiquitin specific peptidase 8): (TS28, immunohistochemistry) PMID:20633544

Further genes annotated to more specific terms (34):
Adam11, Adcy8, Adgrl1, Atp9b, Bsg, C1ql2, Cadps, Cadps2, Cbln1, Cntn5, Cygb, Epha7, Fam124b, Gpr155, Hspb8, Htr1b, Htr1d, Lsamp, Med1, Mtmr2, Ntm, Opcml, Prox1, Rgma, Rgmb,
Slc1a2, Slc1a3, Slc29a4, Sorcs2, Spire1, Timeless, Tipin, Tspan5, Uqcc1
